Organism: Candida dubliniensis CD36
Source: Gene Ontology annotations
Aspect: biological process
Evidence codes: IEA electronic annotation

Genes annotated directly (1):
- SPO11 (Spo11p): acts upstream of or within, IEA

Further genes annotated to more specific terms (145):
- ADAEC (Adaecp)
- APN1 (DNA-(apurinic or apyrimidinic site) lyase)
- APN2 (DNA-(apurinic or apyrimidinic site) lyase)
- CAS1 (ATP-dependent DNA helicase)
- CD36_00950 (origin recognition complex subunit 6)
- CD36_02230 (DNA cross-link repair protein PSO2)
- CD36_03060 (ssDNA-dependent ATPase)
- CD36_05460 (uncharacterized protein)
- CD36_05790 (uncharacterized protein)
- CD36_06220 (chromatin-binding protein)
- CD36_06800 (uncharacterized protein)
- CD36_06980 (DNA-directed DNA polymerase alpha subunit)
- CD36_07090 (uncharacterized protein)
- CD36_09110 (uncharacterized protein)
- CD36_13030 (ATP-dependent 3'-5' DNA helicase)
- CD36_16120 (uncharacterized protein)
- CD36_16350 (TFIIH/NER complex subunit)
- CD36_19720 (uncharacterized protein)
- CD36_21800 (serine/threonine protein kinase)
- CD36_22560 (DNA-3-methyladenine glycosylase II)
- CD36_22910 (uncharacterized protein)
- CD36_23130 (uncharacterized protein)
- CD36_24600 (origin recognition complex subunit 2)
- CD36_25080 (uncharacterized protein)
- CD36_28490 (uncharacterized protein)
- CD36_28600 (uncharacterized protein)
- CD36_28780 (DNA 5'-adenosine monophosphate hydrolase)
- CD36_29920 (multifunctional nuclease)
- CD36_32100 (putative transposon polyprotein integrase)
- CD36_32490 (origin recognition complex subunit 5)
- CD36_32900 (uncharacterized protein)
- CD36_34150 (E2 SUMO-conjugating protein)
- CD36_35075 (uncharacterized protein)
- CD36_35175 (uncharacterized protein)
- CD36_40520 (translocase)
- CD36_42550 (uncharacterized protein)
- CD36_42580 (uncharacterized protein)
- CD36_42680 (MutS family protein)
- CD36_45570 (deoxycytidyl transferase)
- CD36_46480 (methylated-DNA--protein-cysteine methyltransferase)
- CD36_50560 (E2 ubiquitin-conjugating protein)
- CD36_54400 (uncharacterized protein)
- CD36_54950 (DNA primase subunit)
- CD36_60470 (uncharacterized protein)
- CD36_61650 (DNA-directed DNA polymerase gamma)
- CD36_65610 (uncharacterized protein)
- CD36_70070 (uncharacterized protein)
- CD36_71790 (putative retrotransposon polyprotein)
- CD36_71820 (putative retrotransposon polyprotein)
- CD36_80760 (DNA ligase (ATP))
- CD36_81890 (integrase catalytic domain-containing protein)
- CD36_82760 (uncharacterized protein)
- CD36_82950 (metalloendopeptidase)
- CD36_83980 (uncharacterized protein)
- CD36_84700 (DNA topoisomerase 3)
- CD36_84980 (DNA helicase)
- CD36_86370 (uracil-DNA glycosylase)
- CD36_86500 (uncharacterized protein)
- CD36_87390 (E3 ubiquitin-protein ligase)
- CD36_87540 (uncharacterized protein)
- CDC28 (cyclin-dependent serine/threonine-protein kinase)
- CDC45 (DNA replication initiation factor)
- CDC46 (MCM DNA helicase complex subunit)
- CDC47 (DNA replication licensing factor MCM7)
- CDC54 (MCM DNA helicase complex subunit)
- CDC6 (AAA family ATPase)
- CDC7 (serine/threonine protein kinase)
- CSM3 (Csm3p)
- CTF18 (Ctf18p)
- DDC1 (Ddc1p)
- DLH1 (recombinase)
- DNA2 (bifunctional ATP-dependent DNA helicase/ssDNA endodeoxyribonuclease)
- DPB2 (DNA polymerase epsilon noncatalytic subunit)
- ESC4 (Esc4p)
- FPG1 (Fpg1p)
- HYS2 (DNA-directed DNA polymerase delta subunit)
- LIG4 (DNA ligase (ATP))
- MCM2 (MCM DNA helicase complex subunit)
- MCM3 (MCM DNA helicase complex subunit)
- MCM6 (MCM DNA helicase complex subunit)
- MEC1 (protein kinase)
- MEC3 (Mec3p)
- MMS21 (SUMO ligase)
- MMS22 (Mms22p)
- MPH1 (3'-5' DNA helicase)
- MRE11 (MRX complex nuclease subunit)
- MSH2 (mismatch repair ATPase)
- MSH3 (mismatch repair protein)
- MSH4 (MutS family protein)
- MSH6 (mismatch repair ATPase)
- NTG1 (bifunctional N-glycosylase/AP lyase)
- OGG1 (8-oxoguanine glycosylase)
- ORC1 (origin recognition complex subunit 1)
- ORC3 (origin recognition complex subunit 3)
- ORC4 (origin recognition complex subunit 4)
- PIF1 (DNA helicase)
- PMS1 (ATP-binding mismatch repair protein)
- POL1 (DNA-directed DNA polymerase alpha catalytic subunit)
- POL2 (DNA polymerase epsilon catalytic subunit)
- POL3 (DNA-directed DNA polymerase delta)
- POL30 (proliferating cell nuclear antigen)
- POL32 (DNA polymerase delta subunit)
- POL94 (putative retrotransposon tca3 polyprotein)
- PRI2 (DNA primase subunit)
- PSF1 (DNA replication protein)
- PSF2 (DNA replication protein)
- PSF3 (DNA replication protein)
- RAD1 (ssDNA endodeoxyribonuclease)
- RAD10 (Rad10p)
- RAD14 (Rad14p)
- RAD16 (DNA repair protein)
- RAD18 (E3 ubiquitin-protein ligase)
- RAD2 (ssDNA endodeoxyribonuclease)
- RAD23 (Rad23p)
- RAD32 (DNA-directed DNA polymerase eta)
- RAD5 (DNA helicase)
- RAD50 (MRX complex DNA-binding subunit)
- RAD51 (recombinase)
- RAD52 (recombinase)
- RAD54 (DNA-dependent ATPase)
- RAD57 (putative DNA-dependent ATPase)
- RAD59 (Rad59p)
- RAD7 (UV-damaged DNA-binding protein)
- REV3 (Rev3p)
- RFA1 (replication factor A subunit protein)
- RFA2 (Rfa2p)
- RFC1 (replication factor C subunit 1)
- RFC2 (replication factor C subunit 2)
- RFC3 (replication factor C subunit 3)
- RFC4 (replication factor C subunit 4)
- RFC5 (replication factor C subunit 5)
- RIM1 (Rim1p)
- RNH35 (ribonuclease H2 catalytic subunit)
- RNR1 (ribonucleotide-diphosphate reductase subunit)
- RNR3 (Rnr3p)
- RPN10 (proteasome regulatory particle base subunit)
- SGS1 (ATP-dependent DNA helicase)
- SKP1 (SCF ubiquitin ligase subunit)
- SMC5 (DNA repair ATPase)
- SMT3 (SUMO family protein)
- TBF1 (Tbf1p)
- TEL1 (DNA-binding protein kinase)
- TEN1 (Ten1p)
- TOP2 (DNA topoisomerase 2)
- YBL053 (Ybl053p)

GO term: DNA metabolic process
Any cellular metabolic process involving deoxyribonucleic acid. This is one of the two main types of nucleic acid, consisting of a long, unbranched macromolecule formed from one, or more commonly, two, strands of linked deoxyribonucleotides.
Identifier: GO:0006259
Synonyms: cellular DNA metabolism; DNA metabolism
Parent terms: is a nucleic acid metabolic process
Child terms with annotated genes: telomere maintenance (9); DNA double-strand break processing (1); DNA strand displacement (1); removal of nonhomologous ends (1); DNA replication (66); DNA replication initiation (14); DNA replication termination (1); DNA repair (80); base-excision repair, AP site formation (1); DNA damage tolerance (7); DNA catabolic process (1); DNA recombination (36); DNA integration (5); DNA strand elongation (14); mitochondrial DNA metabolic process (2); DNA replication, Okazaki fragment processing (3); meiotic DNA double-strand break formation (1); DNA strand invasion (3); maintenance of DNA repeat elements (6); DNA-templated DNA replication maintenance of fidelity (17); resolution of DNA recombination intermediates (1); DNA biosynthetic process (7)
